# deformed tarsal bones

Organism: Homo sapiens
Source: Harmonizome dataset HPO Gene-Disease Associations
Set type: phenotype
Association: gene-phenotype associations by mapping disease genes to disease phenotypes
Measurement: association by data aggregation

Genes (10):
- COL1A2 (collagen type I alpha 2 chain)
- ECEL1 (endothelin converting enzyme like 1)
- EZH2 (enhancer of zeste 2 polycomb repressive complex 2 subunit)
- GDF5 (growth differentiation factor 5)
- HOXD10 (homeobox D10)
- MYH3 (myosin heavy chain 3)
- PHGDH (phosphoglycerate dehydrogenase)
- TNNI2 (troponin I2, fast skeletal type)
- TNNT3 (troponin T3, fast skeletal type)
- TPM2 (tropomyosin 2)

Link: http://compbio.charite.de/hpoweb/showterm?id=HP:0008119
